Transcription factor: PRDM16 (PR/SET domain 16)
Species: Homo sapiens
Database: ChEA3 tissue library, urinary
Content: genes co-expressed with the factor in samples of this tissue

Co-expressed genes (300):
WNK4, ESRRB, CYFIP2, CASR, PPP1R1A, RAP1GAP, EGF, CLCNKA, LURAP1, DNASE1, GNG7, ACACB, BSND, BICDL1, ATP1A1, PPM1K, PDE1A, RDH8, HSPA2, TMEM72, POU3F3, POU6F1, ESRRG, UMOD, ACSS1,
PTGR2, FGF9, PRKN, SEMA6D, CLDN19, SLC9A3, SLC60A1, NR3C2, EMX1, KNG1, CDH16, IRX2, EFHD1, PTGER1, PRKAA2, ATP1B1, PLIN5, THRA, ADCY5, TFAP2B, MAP3K15, EPN1, TBC1D24, GCGR, SLC12A1,
MTFR1L, ASPNAT, SYPL2, SVOPL, MROH7-TTC4, RP5-1187M17.10, NELL1, BTNL9, ZFHX2, SIM1, LCN12, AIF1L, HSPB7, KIF12, ARNT2, PPARGC1A, SLC26A4, IRX1, KCNJ1, TMEM150C, SLC6A16, GALNT18, GRM1, SLC25A4, LRRN2,
KCNJ10, TFCP2L1, KCNJ5, SCIN, PNLIPRP1, PTGER3, PRKAB1, PRR35, SGK2, MUC15, PLEKHB1, MECP2, IDH2, GABRA2, FAM222A, ZDHHC14, FAM131C, SMIM5, CLCNKB, ARHGAP24, DUSP9, RD3, UGT8, KIFC3, SOWAHA,
RAB17, CABP1, PANK1, FBXO44, PHYHIPL, PKP4, AKR7L, SPTBN2, TMEM116, RP11-231P20.2, AP2A2, PADI2, ST3GAL6, SCTR, MPC1, SLC25A41, TMEM213, RNF212, HOXD8, KANK3, AVPR2, PALM3, SAFB2, LEP, RP11-5P18.10,
RPL21P135, RHBG, KLHL26, MARCHF9, KLF2P4, WNT9B, SYT5, TFEB, TAPT1, ETFDH, ACADL, SLC43A2, LPL, TMEM80, TMEM78, KCNK13, ELFN1, AK7, LRRC2, SOX6, KCTD6, SLC25A33, NEK8, CPEB3, CYS1,
NAAA, MST1L, ZNRF3, NICN1, RP5-966M1.4, RGL3, ABCG8, ILDR1, LRIT3, NDRG2, NFYC, HOXB8, IVD, CLDN10, BBS1, PRORSD1P, GAMTP2, TBC1D17, RASD1, FAXDC2, DMTN, HSD11B2, SOSTDC1, MTURN, CCL16,
NOSTRIN, SHANK3, TRPM6, GHR, RP5-961K14.2, HOXD3, RRAGD, BCAM, AC019109.1, SYP, AC083899.1, RANBP3L, AC073065.3, RP1-296G17.3, SCAMP4, AFMID, AK9, ITPKB, LPO, KCNJ16, PROX1, CCDC24, PHYHD1, EXOC3, IVNS1ABP,
RP11-382D8.5, COL4A3, DBT, KCNQ1, CCDC158, RP11-326E7.1, CGNL1, DENND1A, NHERF2, USHBP1, SLC2A11, KIAA1958, ADAMTSL2, DNAJC11, POLR2J4, SPATC1, NAIF1, PAFAH2, EPOR, SEC62, TMEM143, RP13-198D9.4, SPACA9, DHFR2, GPR155,
FXYD2, TBXA2R, PDILT, RNF130, CLCN5, NEK9, DRC3, SLC25A30, PSMD10P2, ETNPPL, DNAI7, EXOC3L2, SEMA3G, AMIGO1, SYNPO2L, AQP2, AC132008.1, SLC26A11, PDE8B, GLB1L, WDR17, FBXO2, RP11-347J14.4, NHLRC4, RP11-492D6.3,
USP2, ZNF763, TTLL10, COL4A4, ALDH2, FAM131A, RP11-681L4.2, AC092933.4, ZHX3, COQ6, IGHVII-20-3, INSRR, DGKB, MAL, LRRC28, SMTNL2, U2AF1L4, ITGA2B, PLCL1, KLC4, AGBL3, MTND2P12, MAN1C1, NIM1K, RP5-859M6.1,
HRG, PNLIPP1, RP11-40A7.2, INPP5B, RP11-483G21.3, CPVL, CASKIN2, AL354828.2, RPS11P6, RNF10, RP11-820K3.3, IRX2-DT, PNPLA7, CYTH4, CCDC38, MTND4P30, FAM3A, PHLDB1, PEBP1, AC110926.4, ARHGAP42P4, AQP4, TAF1L, SNX15, SELENBP1
